GO term: L-isoleucine:2-oxoglutarate transaminase activity
Species: Schizosaccharomyces pombe
Database: Gene Ontology annotations
Description: Catalysis of the reaction: L-isoleucine + 2-oxoglutarate = (S)-3-methyl-2-oxopentanoate + L-glutamate.
Identifier: GO:0052656
Synonyms: L-isoleucine aminotransferase activity; L-isoleucine-2-oxoglutarate transaminase activity
Parent terms: is a branched-chain-amino-acid:2-oxoglutarate transaminase activity
Aspect: molecular function
Evidence codes: IBA biological aspect of ancestor; IEA electronic annotation; IGI genetic interaction

Genes annotated directly (1):
- eca39 (branched chain amino acid aminotransferase Eca39): enables, IGI with UniProtKB:P38891 PMID:9483807; IBA; IEA
